Organism: Mus musculus
Source: miEAA, miRWalk GO mature

microRNAs (2):
mmu-miR-124-3p mmu-miR-15a-5p

microRNA set: GO0016151 nickel cation binding
